cellular response to cytokine stimulus (GO:0071345)
Rattus norvegicus, miEAA, GO Annotations indirect mature

microRNAs (19):
rno-let-7a-5p, rno-miR-124-3p, rno-miR-125a-5p, rno-miR-132-3p, rno-miR-133a-5p, rno-miR-141-3p, rno-miR-146a-5p, rno-miR-17-5p, rno-miR-18a-5p, rno-miR-26b-5p, rno-miR-290, rno-miR-29b-3p, rno-miR-338-3p, rno-miR-34a-3p, rno-miR-351-3p, rno-miR-543-5p, rno-miR-664-3p, rno-miR-98-5p, rno-miR-9a-5p
